Organism: Mus musculus
Source: miEAA, GO Annotations indirect mature

microRNAs (43):
mmu-miR-1969, mmu-miR-30e-5p, mmu-miR-717, mmu-miR-292a-5p, mmu-miR-467f, mmu-miR-182-5p, mmu-miR-155-5p, mmu-miR-466f-3p, mmu-miR-3473c, mmu-miR-495-3p, mmu-miR-124-3p, mmu-miR-344-3p, mmu-miR-709, mmu-miR-362-3p, mmu-miR-181a-5p, mmu-miR-17-5p, mmu-miR-329-3p, mmu-miR-1192, mmu-let-7b-5p, mmu-miR-320-3p, mmu-miR-216b-5p, mmu-miR-223-3p, mmu-miR-466o-3p, mmu-miR-1929-5p, mmu-miR-148a-3p,
mmu-miR-343, mmu-miR-19b-3p, mmu-miR-146a-5p, mmu-miR-3065-5p, mmu-miR-340-5p, mmu-miR-297a-5p, mmu-miR-466q, mmu-miR-425-5p, mmu-miR-216a-5p, mmu-miR-466m-3p, mmu-miR-136-5p, mmu-miR-669c-3p, mmu-miR-290a-5p, mmu-miR-205-5p, mmu-miR-98-5p, mmu-miR-3097-3p, mmu-miR-669f-3p, mmu-miR-15a-5p

microRNA set: myoblast fusion (GO:0007520)
